alkylglycerone-phosphate synthase activity
Canis lupus familiaris, Gene Ontology annotations

Catalysis of the reaction: 1-acyl-glycerone 3-phosphate + a long-chain alcohol = 1-alkyl-glycerone 3-phosphate + a long-chain acid anion.

Identifier: GO:0008609
Parent terms: is a transferase activity, transferring alkyl or aryl (other than methyl) groups
Aspect: molecular function
Evidence codes: IEA electronic annotation

Genes annotated directly (1):
- AGPS (alkylglycerone phosphate synthase): enables, IEA
